Gene set: vps4b
Species: Homo sapiens
Database: Harmonizome dataset GeneRIF Biological Term Annotations
Description: vacuolar protein sorting 4 homolog B (S. cerevisiae). The protein encoded by this gene is a member of the AAA protein family (ATPases associated with diverse cellular activities), and is the homolog of the yeast Vps4 protein. In humans, two paralogs of the yeast protein have been identified. The former share a high degree of aa sequence similarity with each other, and also with yeast Vps4 and mouse Skd1 proteins. Mouse Skd1 (suppressor of K+ transport defect 1) has been shown to be a yeast Vps4 ortholog. Functional studies indicate that both human paralogs associate with the endosomal compartments, and are involved in intracellular protein trafficking, similar to Vps4 protein in yeast. The gene encoding this paralog has been mapped to chromosome 18; the gene for the other resides on chromosome 16. [provided by RefSeq, Jul 2008] (NCBI Entrez Gene Database, 9525)
Set type: biological term
Association: gene-biological term associations from literature-supported statements describing functions of genes
Measurement: association by literature curation

Genes (8):
- VPS4B (vacuolar protein sorting 4 homolog B)
- TSG101 (tumor susceptibility 101)
- ALG2 (ALG2 alpha-1,3/1,6-mannosyltransferase)
- PDCD6IP (programmed cell death 6 interacting protein)
- VPS4A (vacuolar protein sorting 4 homolog A)
- HGS (hepatocyte growth factor-regulated tyrosine kinase substrate)
- EGFR (epidermal growth factor receptor)
- NEDD4 (NEDD4 E3 ubiquitin protein ligase)
